Organism: Mus musculus
Source: Alliance of Genome Resources disease annotations
Evidence codes: IEA electronic annotation; TAS traceable author statement

Associated genes (1):
- Hps4 (HPS4, biogenesis of lysosomal organelles complex 3 subunit 2): implicated, TAS (Hps4<le>) PMID:11836498 | implicated via orthology, IEA based on HPS4 (Hsa)

Disease: Hermansky-Pudlak syndrome 4
A Hermansky-Pudlak syndrome that has material basis in homozygous or compound heterozygous mutation in the HPS4 gene on chromosome 22q12.1.
Identifier: DOID:0060542
Synonyms: HPS4; HPS4-RELATED CONDITION
Parent terms: is a Hermansky-Pudlak syndrome
